Compound: Diclofenac sodium
Species: Homo sapiens
Database: DSigDB
Evidence: ChEMBL activity

Targets (3):
- CYP3A4 (cytochrome P450 family 3 subfamily A member 4): Potency 10000.0 nM
- HIF1A (hypoxia inducible factor 1 subunit alpha): Potency 25118.9 nM; Potency 6309.6 nM
- CYP2C9 (cytochrome P450 family 2 subfamily C member 9): AC50 7943.28 nM; AC50 1584.89 nM; Potency 1584.9 nM; Potency 7943.3 nM
